Organism: Homo sapiens
Source: ChEA3 tissue library, breast
Content: genes co-expressed with the factor in samples of this tissue

Co-expressed genes (300):
RP1-137F1.3, CH17-333M13.1, AC005014.5, HIPK4, OR4C12, RP11-645C24.4, DUSP5P2, RP11-241I20.1, LMAN1L, OR52P2P, CTC-431G16.3, RPSAP17, RP5-1053E7.3, PGA4, RP11-15J10.8, RP13-34L8.7, ZNF256, AC138647.1, SLC16A1P1, RP11-260N14.1, RP11-350G8.4, RADIL, RP11-467J12.2, AC114755.4, RP11-451O13.1,
CLK4, CYP4F24P, DNM1P49, MTCO3P41, RP11-435I10.6, AC009500.2, OR4F1P, ZDHHC19, OR7E1P, RP11-431K24.2, ALG1L13P, RP11-335E14.1, SIGLEC18P, GFY, CSPG4P5, OR10A2, TRBV22-1, SUB1P2, RPSAP62, FEN1P1, CTD-2197M16.1, RP11-822E23.4, IFNNP, RP11-347C12.8, YWHABP1,
RGP1, RP11-2L13.1, RP3-384D21.2, RP11-57A19.4, OR7E15P, DDX18P6, AC012362.3, ST13P5, TUBB2B, HMGB3P19, AL022344.2, HLA-DPA3, RP11-810P12.1, RYR1, MTATP6P21, RPL26P34, PCNAP1, ZPR1P1, RP11-126F18.2, ZNF426, WFDC13, PPIAP19, KIRREL3, TNIP2, OR9I2P,
LL22NC03-84E4.13, RP5-965K10.3, MARK2P13, CEACAMP11, TRIM50, CST11, KRT8P13, SNRPGP3, PANX3, CHCHD4P3, RLBP1, RP11-146P2.1, CYP4A26P, RP11-121C6.4, OR2L3, RP11-353J17.3, PDE6C, RP11-471B18.1, MTCO3P35, HNRNPCL3, CUL1P1, JMJD7, NRBF2P4, AC013442.1, FAM86B3P,
IGLV3-26, KCNQ2, RPL21P112, RP11-19P22.6, WBP1LP10, RPL31P47, AP000436.4, TTLL2, NOS2P1, ENPP7P13, ZNF343, DUX4L7, RPL22P19, IGHVII-26-2, IGLV3-13, GSTM4, KLF17P2, OR5D16, PGA3, GOLM2P1, RP11-547L9.1, RP11-560L11.1, NELFA, RP13-580B18.1, MTATP6P22,
SCP2D1, CH17-8C20.4, CTD-2007F2.1, CHRND, USP17L27, USP17L28, USP17L29, USP17L30, CHCHD2P5, RPL29P30, MIOXP1, BANF2, CNOT4P1, BSNDP4, RPS6P23, RPS2P2, RP11-378I6.2, FTLP5, RP11-407N8.4, RP11-666O2.1, RP11-347J14.4, BARHL2, RP13-75G22.1, RP11-1114A5.6, OTOL1,
USP17L24, USP17L25, USP17L26, RP11-325P15.1, FBXO31, TIMM21, TPTE2P3, RPL4P1, RP11-643N23.1, DEFB107A, RP11-822E23.5, ISCU, HHIPL1, ADAM6, FSCB, NPAP1P2, HTR1D, RP11-736K12.1, OR2N1P, NAALADL1, ATP6V0D1, CR1, CTD-2206N4.4, OR7E105P, OR5B19P,
WFDC10A, RP11-697E2.12, FOXN3P1, OR10AC1, PIGZ, BIN1, RP11-885B4.2, AC026369.1, TMEM114, AC006466.5, DUX4L20, DUX4L22, DUX4L23, DUX4L24, RP11-174F8.1, ZNF557, OR11H6, KRT18P2, RP11-274J7.3, LHX3, RASSF5, RP11-72M10.8, RP11-452D2.2, TATDN3, AC134915.1,
FAM90A17, PGLYRP4, RP11-153M7.1, OR4N1P, MTND6P6, IFNL4P1, RP11-395M19.1, DEFB107B, RP11-19P22.2, DNM1P34, OR4G1P, SFTPB, DSTNP2, GFRA4, RP11-51L5.4, GS1-111G14.1, CYP3A51P, TAS2R42, SPN, RP11-462H3.2, HNRNPA1P17, KIF2B, TPK1, RP11-810K23.6, RP11-286N22.8,
NUBP1, ZNF230, ZNF707, AC012454.4, KCNJ9, CH507-236L23.2, CH507-338C24.2, MTND5P25, RP11-1109M24.15, OR52E6, HS3ST6, NUP210P2, IGHVIII-26-1, RPSAP63, TAS2R5, RP1-43O17.2, TLX1, LEUTX, CD1B, MTND5P16, RP11-16O13.1, CEACAMP10, AP000654.5, AC079776.4, UBTFL1,
SPATA31D2P, CD5, COQ8A, KIAA1755, FKBP6, EIF4A3P1, GUCY2F, NPAS1, RFPL4AP1, MTCO3P45, TRIM34, OR4X2, RP11-420A21.1, KIAA0825, KCNS2, TACR3, DSCAML1, PTPN20, SMAD7, LRTM2, ZNF454, AC105339.1, RP11-627D16.2, GOLGA8R, AC092642.1,
CSPG4P4Y, RP11-15B24.3, UNCX, CSPG4P3Y, OR4K14, PRLHR, CSTP1, LRRC37A7P, MLIP, CYP3A7-CYP3A51P, OFD1P6Y, OR4A16, SPNS2, CCDC38, PSMD10P2, GSC, CROCCP1, AC005351.1, SHC1P2, GJB3, HSD11B2, SLC2A7, RP11-74M13.6, IFT20, RP4-657M3.2

Transcription factor: FOXN4 (forkhead box N4)
